# Vitamin D Deficiency

Organism: Homo sapiens
Source: Enrichr library DisGeNET
Set type: genes associated with a disease
Resource: https://www.disgenet.org

Genes (37):
- STX16 (syntaxin 16)
- RPL11 (ribosomal protein L11)
- CYP2R1 (cytochrome P450 family 2 subfamily R member 1)
- GC (GC vitamin D binding protein)
- IBSP (integrin binding sialoprotein)
- DHCR7 (7-dehydrocholesterol reductase)
- FGF23 (fibroblast growth factor 23)
- TIMP1 (TIMP metallopeptidase inhibitor 1)
- CYP27B1 (cytochrome P450 family 27 subfamily B member 1)
- CRP (C-reactive protein)
- CASR (calcium sensing receptor)
- DMP1 (dentin matrix acidic phosphoprotein 1)
- LRP2 (LDL receptor related protein 2)
- CAMP (cathelicidin antimicrobial peptide)
- NADSYN1 (NAD synthetase 1)
- OCRL (OCRL inositol polyphosphate-5-phosphatase)
- TNFRSF11B (TNF receptor superfamily member 11b)
- HT (Hashimoto thyroiditis)
- DEFB4A (defensin beta 4A)
- RPS10 (ribosomal protein S10)
- MS4A2 (membrane spanning 4-domains A2)
- IL4 (interleukin 4)
- PHEX (phosphate regulating endopeptidase X-linked)
- PTH (parathyroid hormone)
- TGFB1 (transforming growth factor beta 1)
- REN (renin)
- LDLR (low density lipoprotein receptor)
- APOE (apolipoprotein E)
- GALC (galactosylceramidase)
- SMAD3 (SMAD family member 3)
- CEBPB (CCAAT enhancer binding protein beta)
- NOD2 (nucleotide binding oligomerization domain containing 2)
- SACS (sacsin molecular chaperone)
- ACOX2 (acyl-CoA oxidase 2)
- DEFB4B (defensin beta 4B)
- IFNL3 (interferon lambda 3)
- VDR (vitamin D receptor)
